Gene group: Slc50 family of sugar transporters (SLC50)
Species: Drosophila melanogaster
Database: FlyBase gene groups
Identifier: FBgg0000690
Parent terms: subgroup of Transmembrane carrier proteins (SLC)

Members (2):
- CG7272 (uncharacterized protein)
- slv (saliva)
